Platelet glycoprotein Ib alpha (CD42b)
Therapeutic Target Database, clinical trial target

Gene: GP1BA
Synonyms: Platelet glycoprotein Ib alpha chain; Glycoprotein Ibalpha; Glycocalicin; GPIbalpha; GPIbA; GPIb-alpha; GPIb alpha; GP-Ib alpha; Antigen CD42balpha; Antigen CD42b-alpha
Function: GP-Ib, a surface membrane protein of platelets, participates in the formation of platelet plugs by binding to the A1 domain of vWF, which is already bound to the subendothelium.

Drugs by highest clinical status
Phase 1/2: ZK-001 (modulator)
Preclinical: TGX-6B4
